GO term: positive regulation of protein localization to plasma membrane
Species: Rattus norvegicus
Database: Gene Ontology annotations
Description: Any process that activates or increases the frequency, rate or extent of protein localization to plasma membrane.
Identifier: GO:1903078
Synonyms: positive regulation of protein localisation in plasma membrane; positive regulation of protein localization in plasma membrane; up regulation of protein localisation in plasma membrane; up regulation of protein localization in plasma membrane; up regulation of protein localization to plasma membrane; up-regulation of protein localisation in plasma membrane
Parent terms: is a regulation of protein localization to plasma membrane; is a positive regulation of protein localization to cell periphery; is a positive regulation of protein localization to membrane
Regulates: positively regulates protein localization to plasma membrane
Child terms with annotated genes: positive regulation of Golgi to plasma membrane protein transport (6); positive regulation of endosome to plasma membrane protein transport (3)
Aspect: biological process
Evidence codes: IBA biological aspect of ancestor; IDA direct assay; IEA electronic annotation; IMP mutant phenotype; ISO sequence orthology; ISS sequence or structural similarity

Genes annotated directly (21):
- Actr3 (actin related protein 3): involved in, IMP PMID:21844200
- Cib1 (calcium and integrin binding 1): involved in, IBA; ISO
- Dpp6 (dipeptidyl peptidase like 6): involved in, IDA PMID:15671030
- Gper1 (G protein-coupled estrogen receptor 1): involved in, ISS; ISO
- Grip1 (glutamate receptor interacting protein 1): involved in, IDA PMID:17207582
- Itgb1 (integrin subunit beta 1): involved in, ISS; ISO
- Kcnj11 (potassium inwardly-rectifying channel, subfamily J, member 11): involved in, IMP PMID:23695995
- Myo5a (myosin VA): involved in, IMP PMID:24508725; IEA
- Myo5b (myosin Vb): involved in, IMP PMID:19542231; IMP PMID:24508725; IEA
- Myo5c (myosin VC): involved in, IEA
- Ppp1r9b (protein phosphatase 1, regulatory subunit 9B): involved in, IDA PMID:9514910
- Prnp (prion protein): involved in, IMP (has input ComplexPortal:CPX-1134; occurs in hippocampal neuron) PMID:23386614; IEA; ISO
- Ptpn9 (protein tyrosine phosphatase, non-receptor type 9): acts upstream of or within, ISO
- Rab11a (RAB11a, member RAS oncogene family): involved in, IMP PMID:19542231
- Rab11fip2 (RAB11 family interacting protein 2): involved in, IMP PMID:19542231
- Ramp3 (receptor activity modifying protein 3): involved in, ISS; ISO
- Rer1 (retention in endoplasmic reticulum sorting receptor 1): acts upstream of or within, ISO
- Stac (SH3 and cysteine rich domain): involved in, IBA; IEA; ISO
- Stac2 (SH3 and cysteine rich domain 2): involved in, IBA; IEA; ISO
- Stac3 (SH3 and cysteine rich domain 3): involved in, IBA; IEA; ISO
- Tnf (tumor necrosis factor): involved in, IMP (occurs in hippocampal neuron; has input Gria1; has target end location synaptic membrane) PMID:11910117; IEA; ISO

Genes annotated directly: involved in, IEA; ISO (16):
- Agr2 (anterior gradient 2, protein disulphide isomerase family member)
- Arf6 (ARF GTPase 6)
- Atp2b4 (ATPase plasma membrane Ca2+ transporting 4)
- Clip3 (CAP-GLY domain containing linker protein 3)
- Dsg1 (desmoglein 1)
- Epha2 (Eph receptor A2)
- Nkd2 (NKD inhibitor of WNT signaling pathway 2)
- Pgrmc1 (progesterone receptor membrane component 1)
- Pkp1 (plakophilin 1)
- Prkci (protein kinase C, iota)
- Sptbn1 (spectrin, beta, non-erythrocytic 1)
- Sqstm1 (sequestosome 1)
- Trem2 (triggering receptor expressed on myeloid cells 2)
- Wnk3 (WNK lysine deficient protein kinase 3)
- Wnt3a (Wnt family member 3A)
- Zdhhc5 (zDHHC palmitoyltransferase 5)

Genes annotated directly: involved in, ISO (24):
Akap5, Akt1, Arhgef16, Cnpy4, Dlg1, Dpp10, Egfr, Epha3, Ezr, Itga3, Kif5b, Lgals3, Lrp1, Mir223, Nrxn1, Pdpk1, Pls1, Prkaca, Rangrf, Rhog, Sorbs1, Stx3, Stx4, Vil1

Further genes annotated to more specific terms (8):
Acsl3 Anxa13 Atp2c1 Cln3 Cnst Commd1 Rack1 Zdhhc2
